Gene list: PMC6548160 F3
Species: Homo sapiens
Database: Enrichr library PFOCR Pathways 2023
Study: PMC6548160
Set type: genes read from a pathway figure of a published paper
Resource: https://pfocr.wikipathways.org/

Genes (9):
- BRCA1 (BRCA1 DNA repair associated)
- DHH (desert hedgehog signaling molecule)
- GLI1 (GLI family zinc finger 1)
- IHH (Indian hedgehog signaling molecule)
- JAG1 (jagged canonical Notch ligand 1)
- JAK1 (Janus kinase 1)
- JAK2 (Janus kinase 2)
- NOTCH1 (notch receptor 1)
- SHH (sonic hedgehog signaling molecule)
